immunodeficiency 87
Rattus norvegicus, Rat Genome Database disease ontology annotations

A primary immunodeficiency disease that is characterized by a wide phenotypic variation and severity and that has material basis in homozygous mutation in the DEF6 gene on chromosome 6p21. Affected individuals usually present in infancy or early childhood with increased susceptibility to infections, often Epstein-Barr virus, as well as with lymphadenopathy or autoimmune manifestations, predominantly hemolytic anemia.

Identifier: DOID:0061057
Synonyms: IMD87; immunodeficiency 87 and autoimmunity
Parent terms: is a autosomal recessive disease; is a T cell deficiency; is a autoimmune disease
Evidence codes: ISO sequence orthology

Genes annotated directly (1):
- Def6 (DEF6 guanine nucleotide exchange factor): ISO from OMIM; ISO from ClinVar PMID:25741868
